electron transfer activity
Sus scrofa, Gene Ontology annotations

A molecular function representing the directed movement of electrons from one molecular entity to another, typically mediated by electron carriers or acceptors, resulting in the transfer of energy and/or the reduction-oxidation (redox) transformation of chemical species. This activity is fundamental to various biological processes, including cellular respiration and photosynthesis, as well as numerous enzymatic reactions involved in metabolic pathways.

Identifier: GO:0009055
Parent terms: is a molecular_function
Child terms with annotated genes: cytochrome-c oxidase activity (5); electron-transferring-flavoprotein dehydrogenase activity (2); quinol-cytochrome-c reductase activity (3); NADH dehydrogenase (ubiquinone) activity (18)
Aspect: molecular function
Evidence codes: IBA biological aspect of ancestor; IDA direct assay; IEA electronic annotation; ISS sequence or structural similarity

Genes annotated directly (4):
- CYBB (cytochrome b-245 beta chain): contributes to, IEA
- FDX1 (ferredoxin 1): enables, ISS; IBA; IEA
- ETFDH (electron transfer flavoprotein dehydrogenase): enables, IDA PMID:1332770
- ETFB (electron transfer flavoprotein subunit beta): enables, IEA; ISS; IBA

Genes annotated directly: enables, IEA; IBA (10):
- F1RHI4
- LOC100522842 (cytochrome c)
- A0A4X1TZ73
- I3LCB9
- A0A286ZQJ2
- LOC100621347 (cytochrome c pseudogene)
- LOC100519295 (cytochrome c pseudogene)
- CYCS (cytochrome c, somatic)
- A0A8W4FGL8
- A0A8W4FDZ8

Genes annotated directly: enables, IEA (11):
NDOR1, FDX2, SDHC, CYBA, COX3, CYC1, CYTB, CIAPIN1, ETFA, STEAP4, SDHB

Further genes annotated to more specific terms (24):
ND3 NDUFV1 A0A8W4FK40 ND6 NDUFS3 A0A8W4F6I5 NDUFV2 ND5 COX1 NDUFS7 COX2 ND2 NDUFS8 SURF1 NDUFS2 AIFM2 NDUFS1 ND1 NDUFS4 ND4 COX7A1 NDUFB7 ND4L UQCRFS1
